Organism: Homo sapiens
Source: UniBind robust binding sites (part 4 of 6)
Method: ChIP-seq peaks with a well-placed motif match, within 1000 bases of a transcription start site; from most of the collection's experiments

Genes with a site, most supported first, continued:
LOC124900316, RNF26, C1QTNF5, USP2, USP2-AS1, ENSG00000254854, LOC107984399, OAF, TLCD5, GRIK4, TBCEL, SC5D, SORL1, SORL1-AS1, RNU6-592P, CRTAM, JHY, LOC124900305, GRAMD1B, SCN3B, OR8B6P, ENSG00000229386, NRGN, VSIG2, MSANTD2,
MSANTD2-AS1, SLC37A2, EI24, CHEK1, ENSG00000288907, ENSG00000260209, DDX25, PUS3, AP000842.1, RPUSD4, SIRAL1, RNU4-86P, TIRAP, DCPS, TIRAP-AS1, LOC101929473, LINC02725, ENSG00000289398, ETS1, MIR6090, FLI1, SENCR, ARHGAP32, RNU6-874P, BARX2,
AP003500.1, ENSG00000255188, TMEM45B, ENSG00000287426, ENSG00000289223, PRDM10, PRDM10-DT, ZBTB44, ZBTB44-DT, MIR8052, SNX19, IGSF9B, AP000911.1, JAM3, VPS26B, NCAPD3, ACAD8, THYN1, SLC6A12, LOC105369595, NINJ2-AS1, ADIPOR2, FOXM1, RHNO1, TEAD4,
AC125807.2, TSPAN9, AC005865.2, ENSG00000291189, ENSG00000236908, ENSG00000250770, AC005908.2, RNU6-174P, FERRY3, RAD51AP1, ENSG00000272921, AKAP3, NDUFA9, ENSG00000255639, TNFRSF1A, ENSG00000276718, GAPDH, ENSG00000255966, IFFO1, CHD4, LPAR5, ACRBP, USP5, TPI1, U47924.3,
MIR200CHG, RBP5, CLSTN3, PEX5, AC018653.1, CD163L1, SLC2A14, RPS20P29, NECAP1, ENSG00000279865, ZNF705A, CLEC4E, PHC1, AC006581.2, A2M, LOC105369728, ENSG00000291107, CD69, AC091814.1, CLEC2B, CLEC7A, KLRK1-AS1, PRH1, TAS2R19, BCL2L14,
RPL23AP66, CREBL2, RPL37AP9, HEBP1, HTR7P1, AC023790.2, FAM234B, EMP1, LINC01559, LOC105369668, RN7SKP134, H2AJ, WBP11, C12orf60, ERP27, ARHGDIB, RERG-AS1, RERG, STRAP, MGST1, LMO3, LOC124902888, ENSG00000256994, AEBP2, ENSG00000256879,
SPX, LDHB, ENSG00000285854, CMAS, C2CD5, ENSG00000250166, LINC02955, ENSG00000115934, SOX5-AS1, BCAT1, ENSG00000255921, IRAG2, KRAS, AC087239.1, ENSG00000289928, LMNTD1, RASSF8, RASSF8-AS1, AC022509.4, AC055720.1, ENSG00000255968, SSPN-AS1, INTS13, FGFR1OP2, AC092747.1,
BMAL2, ENSG00000290042, PPFIBP1, AC009509.2, KLHL42, MANSC4, AC009511.2, PTHLH, ENSG00000244712, FAR2, FAR2-AS1, ENSG00000226472, ENSG00000290531, DDX11, DDX11-AS1, ENSG00000233381, ETFBKMT, AMN1, AMN1-AS1, ENSG00000255760, RPLP2P4, RESF1, BICD1, BICD1-AS1, FGD4,
DNM1L, ALG10, LINC02963, ENSG00000274293, KIF21A, LRRK2, ENSG00000257680, AC090630.1, AC006197.2, PPHLN1, ZCRB1, PRICKLE1, AC012038.2, LOC100419293, ARID2, ENSG00000289229, SCAF11, ENSG00000289046, SLC38A1, SLC38A2-AS1, SLC38A4-AS1, AC025031.4, AC008035.1, PCED1B-AS1, AC008083.2,
LOC124900322, HDAC7, VDR, AC121338.2, TMEM106C, ENSG00000279840, ATP6V1FP2, CCDC184, ENSG00000279875, ENSG00000269514, ZNF641, AC090115.1, ADCY6-DT, RND1, DRC2, RPL32P27, FKBP11, WNT10B, DHH-AS1, PRPF40B, AQP5-AS1, AQP6, COX14, AC074032.1, LIMA1,
FAM186A, AC008121.2, SLC11A2, LETMD1, CSRNP2, GALNT6, SLC4A8, SCN8A, AC068987.2, TMDD1, ACVR1B, ATG101, KRT80, ENSG00000257137, LINC00592, KRT7-AS, ENSG00000257830, EIF4B, TNS2, TNS2-AS1, SPRYD3, CSAD, ZNF740, ITGB7, RARG,
SP1, PCBP2, TARBP2, AC023509.3, ATF7, ATP5MC2, CALCOCO1, ENSG00000277994, HOXC9, ENSG00000273046, HOXC6, HOXC4, NFE2, ENSG00000289854, ITGA5, OR10AE3P, RDH5, CD63, CD63-AS1, AC025162.2, DGKA, AC025162.1, RAB5B, AC034102.8, ERBB3,
RPL41, ESYT1, AC034102.6, CS, ENSG00000257303, IL23A, STAT2, APOF, SPRYD4, RBMS2, BAZ2A, SNORD59A, PTGES3, PRIM1, MYO1A, NAB2, LRP1-AS, GLI1, MBD6, ARHGEF25, B4GALNT1, OS9, AGAP2-AS1, CDK4, CYP27B1,
LINC03235, LOC101927608, GIHCG, LRIG3, SLC16A7, TAFA2, USP15, MIR6125, MON2, ENSG00000213352, AVPR1A, ENSG00000279444, RXYLT1, AC020611.2, AC078962.1, LINC02454, RPSAP52, AC078777.1, AC022511.1, ENSG00000251301, ENSG00000289173, SLC35E3, MDM2, CPM, ENSG00000257818,
AC020656.1, YEATS4, FRS2, CNOT2, PRANCR, ENSG00000258168, PTPRB, PTPRR, TSPAN8, AC011601.1, RAB21, ENSG00000236333, LINC02882, GLIPR1L1, AC121761.2, GLIPR1L2, ENSG00000198923, AC011611.2, BBS10, E2F7, ENSG00000289040, SYT1, ENSG00000258048, MIR618, METTL25,
CCDC59, TMTC2, AC091214.1, KITLG, LOC105369885, AC024909.1, AC010201.3, AC010201.2, ENSG00000270344, ENSG00000139323, POC1B-GALNT4, ENSG00000279939, ENSG00000258224, EEA1, LOC105369908, AC138123.1, UBE2N, SOCS2-AS1, PLXNC1, AC073655.3, MIR7844, TMCC3, NDUFA12, NR2C1, VEZT,
FGD6, ENSG00000289510, LINC02410, ENSG00000285030, AMDHD1, LTA4H, AC007513.1, AC007656.2, MIR4495, RNU4-41P, APAF1, IKBIP, ANKS1B, AC078916.1, BLTP3B, BLTP3B-DT, ENSG00000257489, GOLGA2P5, GAS2L3, UTP20, ARL1, CHPT1, DRAM1, WASHC3, TXNRD1-AS1,
TXNRD1, CHST11, NOPCHAP1, C12orf75-AS1, C12orf75, NUAK1, AC079174.1, RNU7-94P, AC078929.1, LOC124900324, ENSG00000289344, ENSG00000257129, SELPLG, RNU7-169P, DAO, USP30, ALKBH2, UNG, ACACB, FAM222A, GLTP, AC007834.1, ANKRD13A, ENSG00000280426, ATP2A2,
GPN3, FAM216A, PPTC7, PPP1CC, CCDC63, SH2B3, ATXN2, ATXN2-AS, ALDH2, MAPKAPK5, MAPKAPK5-AS1, ENSG00000292259, NAA25, HECTD4, RASAL1, DDX54, RITA1, SLC8B1, LINC01234, RBM19, AC026765.2, MIR620, HRK, TESC, ENSG00000258285,
KSR2, WSB2, SUDS3, LOC124903031, HSPB8-AS1, TMEM233, BICDL1, RAB35, RAB35-AS1, RNU4-2, RNU4-1, PLA2G1B, DYNLL1, POP5, CABP1-DT, UNC119B, SPPL3, AC069209.1, AC069209.2, P2RX4, ANAPC5, RNF34, ORAI1, CFAP251, MLXIP,
LOC128125816, HCAR3, DENR, AC027290.1, ENSG00000280138, VPS37B, PITPNM2, MPHOSPH9, MTRFR, CDK2AP1, RILPL2, AC145423.3, TMED2, ENSG00000247373, DNAH10, CCDC92, AC068790.6, NCOR2, ENSG00000279087, RPL22P19, ENSG00000256128, LINC02372, LOC105370061, AC079949.3, AC079949.1,
AC079949.2, AC079949.5, AC079949.6, ENSG00000256292, AC068787.2, SLC15A4, LINC02418, AC055717.2, RIMBP2, STX2, AC073578.2, ENSG00000279283, PUS1, ENSG00000255992, EP400, AC137590.2, AC138466.3, PXMP2, POLE, ENSG00000256632, ZMYM5, IL17D, AL161772.1, RPSAP54, RNU4-9P,
LATS2, SKA3, MRPL57, ZDHHC20, RPLP1P13, SACS, LINC00327, TNFRSF19, ENSG00000289332, MIR2276, C1QTNF9, PARP4, LOC105370295, NUP58, AL590787.1, LOC105370122, SHISA2, LINC00415, RNF6, AL138966.2, CDK8, AL159978.1, AL160035.1, RASL11A, GTF3A,
LINC00543, CDX2, ENSG00000261485, SLC46A3, SLC7A1, UBL3, LINC00426, ENSG00000289302, ENSG00000225039, UBE2L5, HMGB1, USPL1, ALOX5AP, N4BP2L1, ENSG00000270008, ENSG00000226968, STARD13, AL627232.1, ENSG00000288767, RFC3, AL161891.1, LINC02343, DCLK1, SPART-AS1, SPART,
NDE1P2, SMAD9, ALG5, SUPT20H, FREM2, COG6, ENSG00000215483, FOXO1, SLC25A15, ELF1, RGCC, LOC105370174, VWA8, VWA8-AS1, AL162713.1, ENSG00000226519, SMIM2-AS1, ENSG00000230731, ENSG00000289852, TSC22D1, ENSG00000225727, NUFIP1, GPALPP1, GTF2F2, AL138963.4,
ENSG00000251015, ZC3H13, CPB2-AS1, LCP1, RNU2-6P, ESD, LINC00562, SUCLA2-AS1, ITM2B, MLNR, CAB39L, PHF11, RCBTB1, ARL11, TRIM13, MIR3613, ENSG00000275559, ENSG00000176124, DLEU2, ENSG00000276089, RNASEH2B, ENSG00000233672, INTS6-AS1, DHRS12, ENSG00000231856,
ATP7B, ALG11, NEK3, MRPS31P5, THSD1, ENSG00000290856, ENSG00000250299, ENSG00000273784, ENSG00000276208, PCDH20, LINC00355, DACH1, KLF12, AL139230.1, TBC1D4, COMMD6, UCHL3, ENSG00000261553, LMO7, ENSG00000178734, ENSG00000224933, RPL7P44, ENSG00000225579, OBI1, LINC01038,
AL137781.1, SPRY2, MIR4500, LINC00397, MIR17HG, GPC6, AL354811.1, TGDS, GPR180, SOX21, SOX21-AS1, ABCC4, DNAJC3, DNAJC3-DT, UGGT2, RAP2A, AL442067.3, IPO5, FARP1, STK24, ENSG00000224418, SLC15A1, DOCK9, ENSG00000260992, GPR183,
ENSG00000285448, AL137139.2, ZIC2, PCCA, ENSG00000274605, GGACT, TMTC4, ENSG00000289594, ENSG00000229599, TEX30, LINC00460, ARGLU1, ENSG00000272274, ENSG00000227248, NALF1, LIG4, TNFSF13B, ENSG00000236053, NAXD, NAXD-AS1, CARS2, PRECSIT, ARHGEF7, ARHGEF7-AS2, AL353704.1,
ATP11A, ENSG00000274922, MCF2L, ENSG00000235280, ENSG00000289354, PCID2, CUL4A, DCUN1D2, SLC9D1, CDC16, UPF3A, CHAMP1, TTC5, AL356019.1, PARP2, AL355075.4, RPPH1, TEP1, PNP, AL355075.3, ENSG00000259060, RPS26P9, ANG, RNASE4, ENSG00000259171,
RNASE6, ENSG00000259130, SLC39A2, LOC101929718, ARHGEF40, TMEM253, AL161668.1, TRAV2, TRAV5, TRAV8-2, TRAV13-2, TRAV8-6, TRAV18, TRAV26-1, TRAV32, TRAV33, TRAV34, TRAV41, TRD-AS1, TRDJ1, TRDD3, TRAJ61, TRAJ59, TRAJ60, TRAJ22,
TRAJ21, TRAC, ENSG00000259003, ENSG00000259054, ABHD4, AC243965.2, SLC7A7, MMP14, RBM23, ENSG00000237054, PRMT5, PRMT5-DT, C14orf93, CDH24, LOC105370705, C14orf119, SLC7A8, RNF212B, HOMEZ, PABPN1, ZFHX2, CARMIL3, PCK2, NRL, FITM1,
PSME1, EMC9, IRF9, IPO4, AL136295.17, CHMP4A, ENSG00000254692, RABGGTA, AL096870.6, AL096870.8, DHRS1, NOP9, CIDEB, LTB4R2, LTB4R, ADCY4, RIPK3, LOC124903413, NFATC4, NYNRIN, AL161663.2, ENSG00000287481, STXBP6, NOVA1, NOVA1-DT,
LINC02294, ENSG00000258175, PRKD1, SCFD1, COCH, COCH-AS1, HEATR5A, HEATR5A-DT, DTD2, ENSG00000203546, NUBPL, ENSG00000257155, AL355112.1, ARHGAP5, ENSG00000258655, RNU6-7, RNU6-8, AL161665.2, AL136298.1, EGLN3, CFL2, NFKBIA, ENSG00000253563, PAX9, SLC25A21,
SLC25A21-AS1, MIPOL1, ENSG00000289903, FOXA1, TTC6, SSTR1, LOC100422334, ENSG00000258591, GEMIN2, PNN, PNN-AS1, MIA2, MIA2-AS1, ENSG00000258828, ENSG00000258387, DORIP1, ENSG00000258633, RN7SL1, DNAAF2, RN7SL2, AL627171.1, RN7SKP193, VCPKMT, SOS2, L2HGDH,
CDKL1, AL359397.1, MAP4K5, ATL1, SAV1, ENSG00000289866, NIN, AL133485.3, PYGL, TRIM9, FRMD6, GNG2, ERO1A, PSMC6, GNPNAT1, GNPNAT1-DT, AL352979.4, ENSG00000258503, DDHD1, DDHD1-DT, AL163953.1, CNIH1, CGRRF1, ENSG00000285774, DLGAP5,
ATG14, PELI2, AL138995.1, ARMH4, ENSG00000180189, ARID4A, PSMA3-AS1, CCDC175, PCNX4, PCNX4-DT, DHRS7, PPM1A, SIX4, CDC50B, PRKCH-AS1, LINC03033, LINC01303, HIF1A, ENSG00000288928, SNAPC1, WDR89, LOC105370532, MTHFD1, AKAP5, HSPA2-AS1,
HSPA2, ENSG00000289290, FNTB, AL139022.2, ENSG00000214759, FUT8, ENSG00000276116, ENSG00000289208, ATP6V1D, EIF2S1, MIR5694, ENSG00000258466, RDH11, RAD51B, AL121820.2, AL133313.1, ENSG00000289626, ACTN1-DT, DCAF5, AL391262.1, EXD2, LOC646548, MED6, TTC9-DT, ENSG00000259115,
TTC9, ENSG00000258689, ENSG00000275630, PCNX1, AC004825.2, AC004817.3, SIPA1L1-AS1, MIR7843, ENSG00000133961, AC005280.1, AC005280.2, ENSG00000285006, ACOT2, ACOT4, ENSG00000288797, AC005225.2, MIR4505, NPC2, ISCA2, YLPM1, DLST, ZC2HC1C, TMED10, AL691403.2, AF111167.1,
ENSG00000289340, ENSG00000259687, JDP2, ENSG00000259319, BATF, FLVCR2, FLVCR2-AS1, TTLL5, ERG28, ANGEL1, LINC01629, IRF2BPL, AC007686.3, CIPC, ENSG00000259164, TMEM63C, POMT2, GSTZ1, ENSG00000258668, AC009396.1, TSHR, STON2, FLRT2, FLRT2-AS1, RNU6-835P,
HISLA, PTPN21, FOXN3, FOXN3-AS1, NRDE2, ENSG00000275198, ENSG00000287663, LINC02321, RPS6KA5, DGLUCY, GPR68, AL135818.1, CCDC88C, ENSG00000258446, CCDC88C-DT, TRIP11, ATXN3, RIN3, GOLGA5, CHGA, ITPK1, LYSET, MOAP1, ENSG00000259066, UBR7,
GON7, AL132642.1, DDX24, IFI27L1, SERPINA10, SERPINA6, SERPINA1, ENSG00000289541, SERPINA11, SERPINA12, SERPINA3, SERPINA13P, DICER1, MIR3173, DICER1-AS1, CLMN, SCARNA13, LOC124903372, ATG2B, GSKIP, RPL23AP10, VRK1, AL158800.1, SETD3, CCNK,
AL160313.1, CYP46A1, RNU1-47P, MIR151B, YY1, ENSG00000258982, MIR345, SLC25A47, ENSG00000258620, BEGAIN, AL132711.1, ENSG00000275134, SNORD113-8, SNORD114-28, SNORD114-27, SNORD114-29, LOC124903422, LINC02285, LOC124903386, AL355836.2, LOC100128373, LOC124903387, DIO3OS, PPP2R5C, ENSG00000259088,
AL118558.3, ENSG00000289482, DYNC1H1, WDR20, ENSG00000289862, RCOR1, ENSG00000288610, ENSG00000259374, TRMT61A, ENSG00000260285, BAG5, COA8, ENSG00000256500, KLC1, AL132712.1, MIR4710, INF2, AL583722.4, ADSS1, AL583722.2, VESTAR, CLBA1, GPR132, BTBD6, PACS2,
TEX22, AL928654.2, CRIP2, ENSG00000254279, IGHV4-4, IGHV3-15, IGHV4-30-2, IGHV3-73, HERC2P2, ENSG00000276141, ENSG00000290399, LOC283683, CYFIP1, GOLGA6L2, MKRN3, UBE3A, ATP10A, MIR4715, LINC02346, ENSG00000248334, GOLGA8M, ENSG00000271616, ENSG00000291258, TJP1, ULK4P3,
ARHGAP11B-DT, ARHGAP11B, FAN1, LINC02352, ARHGAP11A, ENSG00000262728, ARHGAP11A-SCG5, ENSG00000279958, ENSG00000215296, KATNBL1, EMC4, GOLGA8B, ENSG00000280396, AC078909.1, ENSG00000288808, ENSG00000259380, TSLIG3B, LOC105370781, AC113146.1, LOC105370777, LINC02915, GPR176, EIF2AK4, BMF, BUB1B,
ENSG00000137843, PAK6-AS1, ENSG00000279409, PLCB2, RNA5SP392, CCDC9B, IVD, RPUSD2, KNL1, GCHFR, C15orf62, DNAJC17, ZFYVE19, RHOV, ENSG00000274798, ENSG00000251161, OIP5-AS1, RPAP1, LOC105370791, MAPKBP1, JMJD7-PLA2G4B, JMJD7, AC020659.2, PLA2G4B, EHD4-AS1,
HAUS2, LRRC57, ENSG00000285942, ENSG00000260282, TGM5, TP53BP1, PDIA3, CATSPER2P1, FRMD5, GOLM2, ENSG00000289277, SORD2P, DUOXA2, DUOX2, DUOXA1, AC051619.6, AC051619.7, AC051619.8, AFG2B, LOC105370802, MYEF2, DUT, DUT-AS1, CEP152, ENSG00000259700,
SHC4, EID1, FGF7, DTWD1, FAM227B, TRPM7, LOC128092252, SPPL2A, AP4E1, MIR4713HG, MIR7973-1, MIR7973-2, AC020891.2, AC020891.1, SCG3, TMOD3, ONECUT1, ENSG00000259301, RAB27A, MIR628, DNAAF4, DNAAF4-CCPG1, RFX7, TEX9, MNS1,
TCF12, ENSG00000285253, TCF12-DT, ENSG00000278513, ADAM10, ENSG00000286897, SLTM, RNF111, MYO1E, RPL21P117, GCNT3, FOXB1, ENSG00000289162, ANXA2, VPS13C, ENSG00000259251, C2CD4A, TLN2, MIR190A, AC103740.2, RAB8B, APH1B, ENSG00000259459, AC007950.2, FBXL22,
DAPK2-AS1, SNX22, PPIB, PCLAF, ENSG00000259316, AC091231.1, OAZ2, AC103691.1, SPG21, ENSG00000279268, PARP16, RNU5A-1, SLC24A1, INTS14, AC011939.2, DENND4A, DIS3L, DIS3L-AS1, MAP2K1, ZWILCH, RPL4, ENSG00000259347, SKOR1-AS1, PIAS1, FEM1B,
ENSG00000260657, NOX5, GLCE, PAQR5, RPLP1, ENSG00000259215, ENSG00000289525, MIR629, TLE3, AC048383.1, LINC02205, UACA, AC009269.3, KRT8P9, THSD4, CT62, ENSG00000243007, ARIH1, ENSG00000261423, NEO1, ENSG00000259691, NPTN, CD276, PML, LOC124903523,
STRA6, CCDC33, CCDC33-AS1, ENSG00000277718, SEMA7A, ENSG00000275527, ULK3, SCAMP2, MPI, COX5A, ENSG00000260483, ENSG00000260152, LOC124900369, COMMD4, CIMAP1C, ENSG00000246877, ISL2, SCAPER, PSTPIP1, ENSG00000278991, AC090181.2, TSPAN3, HMG20A, LOC105370906, LINGO1,
LINGO1-AS1, ENSG00000290666, TBC1D2B, SH2D7, ENSG00000259474, HYKK, RPL18P11, CTSH, RASGRF1-AS1, TMED3, AC015871.7, BCL2A1, ENSG00000270919, MIR5572, RNU6-380P, ABHD17C, AC023302.1, MESD, MIR4514, TLNRD1, EFL1, SAXO2, UBE2Q2P2, RPS17, ENSG00000278013,
ENSG00000284803, BTBD1, MIR4515, UBE2Q2P1, LINC00933, ENSG00000176700, ENSG00000291159, ENSG00000254779, LOC105370947, ENSG00000285667, AC012291.2, ENSG00000286505, PDE8A, AKAP13, MIR7706, ENSG00000259630, ENSG00000259375, KLHL25, MRPS11, MRPL46, AEN, ISG20, HAPLN3, ENSG00000259699, FANCI,
RHCG, TICRR, WDR93, PEX11A, MESP2, ANPEP, ARPIN, ARPIN-AP3S2, ZNF710, IDH2, ENSG00000259685, TTLL13, ENSG00000261147, CRTC3, AC103739.1, LINC01585, RN7SL363P, HDDC3, ENSG00000258665, ENSG00000272298, AC106028.2, AC106028.4, ENSG00000272888, ENSG00000289200, ENSG00000288872,
ENSG00000289017, AC108457.1, ENSG00000289464, ENSG00000259275, AC087477.5, LOC105371006, LINC02251, FAM169BP, IGF1R, ENSG00000259424, AC118658.1, AC015660.2, ENSG00000259341, LYSMD4, SPATA41, AC015712.1, GCAWKR, SELENOS, ENSG00000289271, DDX11L10, ENSG00000226942, LUC7L, AXIN1, ENSG00000230428, RAB11FIP3,
ENSG00000261691, PIGQ, NHLRC4, MCRIP2, WDR90, ENSG00000228201, RHOT2, STUB1-DT, ENSG00000279441, ANTKMT, MSLN, LMF1, AC009041.1, UBE2I, AC120498.9, TSR3, GNPTG, UNKL-AS1, PERCC1, JPT2, MAPK8IP3, EME2, NUBP2, SPSB3, SNORA10,
NOXO1, SYNGR3, AC005606.2, ZNF598, PKD1-AS1, PKD1, MIR3180-5, TRAF7, SNORD60, SNHG19, ENSG00000281010, ABCA3, ABCA17P, TEDC2, ENSG00000260874, MIR3178, PDPK1, SRRM2, SRRM2-AS1, PRSS33, SNORA3C, PRSS30P, PRSS22, AC003965.2, LOC101929566,
FLYWCH2, FLYWCH1, PKMYT1, AC004233.1, ENSG00000289281, AC004233.2, THOC6, RNU1-125P, RNU1-22P, AC108134.3, ZSCAN10, LOC124903629, ENSG00000228146, AC108134.2, TIGD7, ZNF75A, AC025283.2, DNASE1, CREBBP, ENSG00000288935, GLIS2, PAM16, VASN, CORO7-PAM16, CORO7,
DNAJA3, HMOX2, NMRAL1, UBALD1, MGRN1, DNAAF8, ANKS3, SMIM22, PPL, SEC14L5, ALG1, EEF2KMT, METTL22, CARHSP1, CARHSP1-DT, HAPSTR1, AC012178.1, ENSG00000261617, ATF7IP2, AC027277.2, EMP2, CIITA, DEXI, RMI2, LOC105371083,
LITAF, ENSG00000262420, ENSG00000175604, AC007601.2, ENSG00000262801, MRTFB, MIR193BHG, PARN, BFAR, NOMO1, PDXDC1, NTAN1, RRN3, ENSG00000260735, MIR6506, NDE1, MARF1, MIR484, CEP20, NOMO3, NOMO2, RPS15A, ARL6IP1, ENSG00000260342, SMG1,
ENSG00000260352, ENSG00000260430, SYT17, ENSG00000259925, TMC5, AC130456.4, CCP110, VPS35L, GP2, ENSG00000263237, ACSM5, THUMPD1, LYRM1, DCUN1D3, LOC107984888, ANKS4B, LOC105371123, MIR3680-1, MOSMO, AC092119.3, EEF2K, USP31, NDUFAB1, AC008870.1, PLK1,
AC012317.1, TNRC6A, ENSG00000262587, LCMT1P1, AC133552.5, IL21R, XPO6, NUPR1, ENSG00000271495, AC145285.2, ATXN2L, AC145285.3, SPNS1, ENSG00000261067, ENSG00000284685, AC009093.2, MIR3680-2, C16orf54, AC009133.3, ZG16, AC009133.2, ENSG00000280607, ENSG00000281348, CDIPT, CDIPTOSP,
AC120114.2, TAOK2, YPEL3, YPEL3-DT, GDPD3, DCTPP1, SEPHS2, ITGAL, AC116348.3, ZNF768, ENSG00000278922, ZNF689, ENSG00000289491, ENSG00000260113, PRR14, ENSG00000260899, TMEM265, RNF40, CFAP119, BCL7C, MIR762, AC135048.2, CTF1, FBXL19, FBXL19-AS1,
HSD3B7, VKORC1, KAT8, AC135050.5, FUS, PYCARD, PYCARD-AS1, ITGAX, TGFB1I1, ENSG00000280132, LOC100421259, ENSG00000280376, VPS35, GPT2, ABCC11, SIAH1, AC026470.3, N4BP1, ENSG00000289119, ZNF423, TENT4B, ADCY7, MIR6771, BRD7, AC007493.2,
NKD1, AC007608.2, ENSG00000278909, LINC02128, AC009166.1, LOC102723323, ENSG00000260057, ENSG00000261190, AC009039.1, CHD9NB, MPHOSPH10P1, ENSG00000261804, RBL2, AKTIP, ENSG00000288801, ENSG00000280392, IRX3, AC007491.1, IRX5, ENSG00000289307, LPCAT2, ENSG00000228695, CES1P1, ENSG00000261439, BBS2,
ENSG00000260549, ENSG00000291105, ENSG00000205361, ENSG00000291095, MT1F, MT1X, ENSG00000259827, NLRC5, CPNE2, ENSG00000260148, RSPRY1, PSME3IP1, CIAPIN1, COQ9, POLR2C, DOK4, ADGRG3, DRC7, AC018552.2, KATNB1, KIFC3, CSNK2A2, CFAP263, RNU6-1110P, CNOT1,
SLC38A7, BEAN1-AS1, AC010542.4, ENSG00000260650, CMTM3, CES3, CES4A, CBFB, TRADD, FBXL8, NOL3, MATCAP1, E2F4, ELMO3, FHOD1, ZDHHC1, RIPOR1, AC027682.6, CTCF, LOC100505942, AC027682.4, ACD, PARD6A, EDC4, PSMB10,
SLC12A4, ENSG00000289618, DUS2, DDX28, NFATC3, MIR6773, SLC7A6OS, PRMT7, RNU4-30P, RNA5SP429, HAS3, SNTB2, ENSG00000260914, VPS4A, PDF, TERF2, NQO1, NQO1-DT, PDXDC2P-NPIPB14P, PDXDC2P, ENSG00000290709, EXOSC6, DDX19A, DDX19A-DT, AC012184.1,
COG4, SF3B3, ENSG00000279569, VAC14, CMTR2, LOC102723786, ENSG00000261348, ZNF23, ENSG00000247324, LOC105371335, CHST4, TAT-AS1, ATXN1L, ENSG00000279592, ENSG00000289937, HCCAT5, RNU6-237P, MLKL, FA2H, AC099508.2, ENSG00000280152, CFDP1, AC009163.7, TMEM231, GABARAPL2,
ENSG00000287194, CPHXL, WWOX, MAF, CENPN, ENSG00000286221, ATMIN, ENSG00000260213, C16orf46-AS1, RNU6-1191P, PKD1L2, CMIP, MIR7854, AC099524.1, ENSG00000289733, RN7SKP190, HSBP1, CDH13-AS2, ENSG00000288849, MLYCD, OSGIN1, MBTPS1, ENSG00000260018, HSDL1, DNAAF1,
COTL1, KLHL36, USP10, ZDHHC7, MIR5093, CLMB, COX4I1, EMC8, ENSG00000268804, AC092723.5, MTHFSD, FLJ30679, FOXL1, LINC02189, LINC02188, AC130467.1, ENSG00000289423, AC105429.1, ZCCHC14, ZCCHC14-DT, ENSG00000260498, SLC7A5, ZFPM1, ZC3H18, ENSG00000289151,
CYBA, SNAI3, GALNS, TRAPPC2L, ENSG00000256982, ACSF3, CDH15, SLC22A31, ANKRD11-AS2, CHMP1A, SPATA33, VPS9D1, ZNF276, TCF25, ENSG00000198211, AC133919.1, LINC02193, LIAT1, LOC105371430, TLCD3A, NXN, ABR, AC144836.1, YWHAE, CRK,
PITPNA-AS1, SLC43A2, RILP, PRPF8, AC130343.2, TLCD2, MIR22, WDR81, ENSG00000262445, ENSG00000262810, ENSG00000279040, SMG6, SRR, TSR1, ENSG00000289388, CLUH, RAP1GAP2-AS1, OR1E1, OR1E2, ASPA, P2RX5, P2RX5-TAX1BP3, HASPIN, ZZEF1, CYB5D2,
AC118754.2, PELP1, PELP1-DT, MED11, AC091153.4, VMO1, ENSG00000280254, GLTPD2, MINK1, CHRNE, RNF167, SLC25A11, SPAG7, ZNF232, ZNF232-AS1, ZNF594, ZNF594-DT, RABEP1, C1QBP, DHX33, ENSG00000262099, NLRP1, PIMREG, MED31, C17orf100,
AC004706.1, MIR4520-1, MIR4520-2, SLC13A5, ENSG00000244283, ENSG00000262990, XAF1, TEKT1, AC027763.2, ENSG00000267047, ENSG00000267532, ASGR1, DLG4, ACADVL, GABARAP, ENSG00000279641, CLDN7, ENSG00000262302, PLSCR3, SHBG, ENSG00000288748, ENSG00000288929, CYB5D1, CNTROB, TRAPPC1,
ENSG00000214999, ALOXE3, ENSG00000288993, VAMP2, AURKB, PFAS, ENSG00000289984, KRABD2, AC135178.4, RPL26, ENSG00000263809, ENSG00000288750, MYH10, CCDC42, AC005291.2, SCO1, ADPRM, ZNF18, ENSG00000289910, LINC02093, FBXW10B, ENSG00000251537, AC005324.5, TRIM16, AC002553.1,
PIGL, CENPV, UBB, RNASEH1P2, ENSG00000225442, NT5M, PEMT, AC020558.1, ENSG00000273948, ENSG00000274836, RAI1, DRG2, ALKBH5, SHMT1, TRIM16L, FBXW10, TVP23B, SLC5A10, ENSG00000263934, EPN2, B9D1, AKAP10, ENSG00000233098, CCDC144NL, USP22,
DHRS7B, TMEM11, TMEM11-DT, NATD1, MAP2K3, MIR4522, KSR1, ENSG00000263368, LGALS9, POLDIP2, VMA12, ENSG00000258924, VTN, AC015917.2, ALDOC, BLTP2, RAB34, SNORD42B, TLCD1, AC010761.6, NEK8, AC010761.4, AC010761.5, AC024267.3, FLOT2,
AC024267.6, DHRS13, LOC101927018, PIPOX, NUFIP2, AC104564.4, ANKRD13B, SSH2, EFCAB5, SLC6A4, ENSG00000266120, AC011840.3, ENSG00000279431, AC127024.2, ATAD5, RPS17P3, RNF135, ENSG00000264148, ENSG00000266865, LOC107984974, MIR4733, EVI2B, RAB11FIP4, RHOT1, ENSG00000265794,
C17orf75, PSMD11, MYO1D, MYO1D-DT, TMEM98, LIG3, RFFL, RAD51D, AC022706.1, SLFN11, AC060766.4, ENSG00000267312, ENSG00000267321, AP2B1, RASL10B, PGBDF, AC015849.4, ZNHIT3, PIGW, MYO19, GGNBP2, MRM1, AATF, TADA2A, ACACA,
SYNRG, AC243585.2, AC243585.1, SOCS7, AC006449.1, CISD3, PCGF2, PSMB3, CWC25, MIR4727, SNORA21B, AC006441.3, FBXO47, AC006441.4, LRRC37A11P, ENSG00000266013, ENSG00000280177, CACNB1, ENSG00000265460, FBXL20, MED1, CDK12, STARD3, MIEN1, ORMDL3,
PSMD3, SNORD124, MIR6884, THRA, NR1D1, MSL1, MIR6867, ENSG00000287644, RARA-AS1, TOP2A, IGFBP4, TNS4, KRT223P, ENSG00000264488, AC004231.3, KRT23, KRTAP3-1, KRTAP2-2, KRTAP2-3, KRTAP4-1, TBC1D3P7, KRT36, AC019349.1, KRT13, MIR6510,
LINC00974, KRT16, KRT42P, RNA5SP442, HAP1, JUP, P3H4, FKBP10, NT5C3B, ACLY, CNP, C17orf113, STAT5B, STAT3, CAVIN1, TUBG1, RETREG3, PLEKHH3, AC100793.2, RAMP2, RAMP2-AS1, COA3, AOC3, AOC4P, RNU6-287P,
G6PC1, ARL4D, DUSP3, PPY, PYY, NAGS, LOC105371789, HDAC5, ATXN7L3, ATXN7L3-AS1, AC003102.1, ENSG00000288877, RUNDC3A, SLC25A39, LOC124904009, FAM171A2, AC015936.2, MIR6784, PLCD3, ACBD4, HEXIM2-AS2, MAP3K14, ARHGAP27, PLEKHM1, ENSG00000264070,
ENSG00000291175, CRHR1, KANSL1, KANSL1-AS1, ENSG00000262539, ENSG00000289729, ARL17A, WNT3, CDC27, ITGB3, ENSG00000259753, AC068234.3, ENSG00000263293, EFCAB13, NPEPPS, KPNB1, KPNB1-DT, TBX21, AC018521.7, CDK5RAP3, COPZ2, MIR152, HOXB-AS1, ENSG00000239552, HOXB-AS3,
HOXB6, HOXB7, HOXB9, ENSG00000244649, LINC03057, MIR3185, TTLL6, ATP5MC1, UBE2Z, ENSG00000248278, IGF2BP1, AC091133.3, ENSG00000251461, ZNF652, ZNF652-AS1, PHB1, AC006487.2, NXPH3, SLC35B1, AC015795.1, ENSG00000249176, DLX4, DLX3, PDK2, AC002401.4,
ENSG00000250282, SAMD14, COL1A1, TMEM92, LRRC59, ACSF2, LOC101927253, ABCC3, ANKRD40, ENSG00000278963, AC091062.1, AC005920.1, AC005920.3, SPAG9, NME2, MBTD1, UTP18, LINC01982, TOM1L1, DGKE, TRIM25, AC015912.3, AC004584.1, COIL, MSI2,
AC015813.4, VEZF1, ENSG00000280233, DYNLL2, DYNLL2-DT, MKS1, LPO, LOC105371841, ENSG00000286788, TSPOAP1-AS1, SEPTIN4-AS1, SEPTIN4, LOC124904154, ENSG00000290039, RNU1-108P, RNVU1-34, PPM1E, TRIM37, LOC124904039, PRR11, SKA2, GDPD1, ENSG00000278863, MIR4729, RNU6-450P,
RNFT1, RNFT1-DT, ENSG00000267416, WFDC21P, AC025048.7, H3P42, CHCT1, APPBP2, ENSG00000259349, ENSG00000267678, PPM1D, BCAS3, LINC02875, BRIP1, ENSG00000289293, TLK2, AC005972.3, CYB561, ENSG00000264813, MAP3K3, CCDC47, DDX42, ICAM2, ERN1, TEX2,
PECAM1, MILR1, DDX5, CEP95, SMURF2, ENSG00000291117, LRRC37A3, ENSG00000264057, AMZ2P1, GNA13, APOH, PRKCA, AC006947.1, HELZ, ENSG00000266473, PITPNC1, ENSG00000279361, ENSG00000237854, LOC124904048, ENSG00000291214, SLC16A6, WIPI1, PRKAR1A, LINC01483, KCNJ16,
KCNJ2, KCNJ2-AS1, ENSG00000289371, ENSG00000228639, LINC01152, SOX9, SOX9-AS1, ENSG00000288605, ENSG00000266501, AC097641.2, CPSF4L, LINC00469, RPL38, TTYH2, MGC16275, GPRC5C, CD300C, NHERF1, ENSG00000266036, MIR3615, HID1, CDR2L, MRPL58, ATP5PD, KCTD2,
SLC16A5, ARMC7, NT5C, ENSG00000279035, JPT1, NUP85, MIF4GD, MIF4GD-DT, SLC25A19, MIR3678, CASKIN2, LLGL2, SMIM5, AC087749.2, GALK1, UNK, MIR4738, AC087289.5, MRPL38, SRP68, GALR2, ZACN, FOXJ1, RNF157-AS1, SPHK1,
CYGB, AC015802.5, SNHG16, AC015802.4, AC015802.1, LOC122455342, ST6GALNAC2, ST6GALNAC1, RNU6-227P, JMJD6, METTL23, MGAT5B, AC111182.1, AC111170.1, LOC400622, TMC8, TK1, AFMID, ENSG00000283914, ENSG00000267737, SOCS3, SOCS3-DT, PGS1, LOC100419624, ENSG00000289922,
CANT1, C1QTNF1, CBX8, CBX4, LINC01978, CCDC40, RPTOR, ENSG00000289764, RPL31P7, LOC124904076, AC127496.6, CEP131, TMEM105, AC110285.5, ENSG00000289913, BAHCC1, ENSG00000279692, MIR4740, ENSG00000289182, FSCN2, NPLOC4, TSPAN10, PDE6G, AC139530.1, ENSG00000262660,
MRPL12, MCRIP1, ARHGDIA, ANAPC11, ALYREF, NPB, SIRT7, MAFG, MAFG-AS1, PYCR1, ASPSCR1, LRRC45, CENPX, RAC3, DCXR, DCXR-DT, GPS1, RFNG, DUS1L, CCDC57, AC132872.2, SECTM1, TEX19, ENSG00000279066, WDR45B,
ENSG00000279613, MIR4525, FN3K, QTGAL, AP001178.3, TYMS, ENSG00000176912, AP001178.1, YES1, NDC80, METTL4, SMCHD1, CBX3P2, MYL12B, MYL12-AS1, AP001025.1, TGIF1, AP002478.2, LINC00667, ENSG00000264575, AP001496.2, MIR3976HG, MIR4317, LINC00668, RAB12,
PPP4R1, ENSG00000263627, RAB31, ENSG00000266891, NAPG, PIEZO2, CHMP1B, AFG3L2, PRELID3A, CEP76, PSMG2, PTPN2, ENSG00000267656, RNMT, MIMS1, RPL36AP49, ZNF519, ANKRD20A5P, CYP4F35P, RNU6-316P, AP005121.2, ROCK1, GREB1L, ABHD3, GATA6,
GATA6-AS1, AC027449.1, ENSG00000289624, RBBP8, AC090912.1, MIR4741, CABLES1, TTC39C, TTC39C-AS1, OSBPL1A, IMPACT, TAF4B, AC007996.1, AC090206.1, AQP4-AS1, CDH2-AS1, ENSG00000265888, DSC1, DSG3, DSG2, TTR, DSG2-AS1, RNF138, ENSG00000265008, GAREM1,
MAPRE2, GALNT1, ELP2, SLC39A6, ENSG00000288917, MIR924HG, ENSG00000267337, SETBP1, SETBP1-DT, SLC14A1, ENSG00000288545, SIGLEC15, EPG5, ENSG00000279354, KATNAL2, ENSG00000280212, MIR4527HG, ENSG00000279366, SMAD2, ENSG00000286583, ENSG00000267764, SMAD7, ACAA2, SCARNA17, ENSG00000252139,
ENSG00000267322, MYO5B, ENSG00000267591, ELAC1, ENSG00000267699, SMAD4, MBD2, C18orf54, STARD6, RAB27B, CCDC68, RPL21P126, TXNL1, WDR7, AC027097.2, LOC105372143, ENSG00000267396, ENSG00000252284, CCBE1, PMAIP1, AC090409.1, RELCH, PIGN, TNFRSF11A, AC064801.1,
BCL2, KDSR, KDSR-DT, AC007948.1, DOK6, ENSG00000279221, SOCS6, CBLN2, RNA5SP460, NETO1, ENSG00000263958, LINC02864, ENSG00000289131, AC015819.2, PTGR3, ZNF516, ZNF516-DT, ENSG00000266256, ENSG00000276397, MBP, CTDP1, CTDP1-DT, AC068473.5, AC021594.2, HSBP1L1

Transcription factor: ELF3 (E74 like ETS transcription factor 3)
